# atrophy of testis

Organism: Rattus norvegicus
Source: Alliance of Genome Resources disease annotations
Evidence codes: IMP mutant phenotype

Associated genes (1):
- Brca2 (BRCA2, DNA repair associated): implicated, IMP PMID:12754522; IMP (Brca2<m1Uwm>) PMID:12754522

Identifier: DOID:11994
Parent terms: is a testicular disease
